# positive regulation of glycolytic process

Organism: Schizosaccharomyces pombe
Source: Gene Ontology annotations
Aspect: biological process
Evidence codes: IC inferred by curator

Any process that activates or increases the frequency, rate or extent of glycolysis.

Genes annotated directly (1):
- fpb26 (fructose-2,6-bisphosphate 2-phosphatase): involved in, IC

Identifier: GO:0045821
Synonyms: up regulation of glycolysis; up-regulation of glycolysis; upregulation of glycolysis
Parent terms: is a regulation of glycolytic process; is a positive regulation of purine nucleotide catabolic process; is a positive regulation of carbohydrate metabolic process; is a positive regulation of ATP metabolic process
Regulates: positively regulates glycolytic process
